CD4+ T cell, Breast, Breast Cancer
Homo sapiens, CellMarker 2.0

Cell Ontology: CL:0000624
Papers: Evaluation of the Predictive Role of Tumor Immune Infiltrate in Patients with HER2-Positive Breast Cancer Treated with Neoadjuvant Anti-HER2 Therapy without Chemotherapy. Clinical cancer research : an official journal of the American Association for 2019 (PMID 31653641) | Coagulation factor V is a marker of tumor-infiltrating immune cells in breast cancer. Oncoimmunology 2021 (PMID 33457104) | A single-cell and spatially resolved atlas of human breast cancers. Nature genetics 2021 (PMID 34493872)
Tissue: Breast
Condition: Breast Cancer

Marker genes (2):
- CD4 (CD4 molecule): experiment (PMID 31653641, 33457104)
- IL2RA (interleukin 2 receptor subunit alpha): reported as CD25; experiment (PMID 34493872)
